Organism: Schizosaccharomyces pombe
Source: Gene Ontology annotations
Aspect: molecular function
Evidence codes: ISO sequence orthology

Genes annotated directly (1):
- jmj1 (histone demethylase Jmj1): enables, ISO

GO term: peptidyl-lysine 4-dioxygenase activity
Catalysis of the reaction: protein L-lysine + 2-oxoglutarate + O2 = protein 4-hydroxy-L-lysine + succinate + CO2.
Identifier: GO:0106156
Parent terms: is a 2-oxoglutarate-dependent dioxygenase activity; is a catalytic activity, acting on a protein
